# NF1 (neurofibromin 1)

Organism: Homo sapiens
Source: TFLink, small-scale evidence

Targets (15):
- AFP (alpha fetoprotein): inferred by curator [TRRUST]; PMID 29087512, 7549116
- DDB1 (damage specific DNA binding protein 1): inferred by curator [TRRUST]; PMID 12527763, 29087512
- DDB2 (damage specific DNA binding protein 2): inferred by curator [TRRUST]; PMID 12527763, 29087512
- FOS (Fos proto-oncogene, AP-1 transcription factor subunit): inferred by curator [TRRUST]; PMID 29087512, 9562250
- GNRH1 (gonadotropin releasing hormone 1): inferred by curator [TRRUST]; PMID 29087512, 15319450
- HSD11B2 (hydroxysteroid 11-beta dehydrogenase 2): inferred by curator [TRRUST]; PMID 17551100, 29087512
- MBP (myelin basic protein): inferred by curator [TRRUST]; PMID 29087512, 9765312
- MSH2 (mutS homolog 2): inferred by curator [TRRUST]; PMID 29087512, 19639020
- MYC (MYC proto-oncogene, bHLH transcription factor): inferred by curator [TRRUST]; PMID 29087512, 9562250
- PLAT (plasminogen activator, tissue type): inferred by curator [TRRUST]; PMID 29087512, 15044208
- PPP2R2D (protein phosphatase 2 regulatory subunit Bdelta): inferred by curator [TRRUST]; PMID 22539979, 29087512
- PRG2 (proteoglycan 2, pro eosinophil major basic protein): inferred by curator [TRRUST]; PMID 29087512, 9765312
- SFTPB (surfactant protein B): inferred by curator [TRRUST]; PMID 29087512, 7580940
- SP3 (Sp3 transcription factor): inferred by curator [TRRUST]; PMID 29087512, 18342022
- TP53 (tumor protein p53): inferred by curator [TRRUST]; PMID 10634504, 29087512, 8816507
